# Increased hepatocellular lipid droplets

Organism: Homo sapiens
Source: Enrichr library DisGeNET
Set type: genes associated with a disease
Resource: https://www.disgenet.org

Genes (15):
- COA5 (cytochrome c oxidase assembly factor 5)
- COA7 (cytochrome c oxidase assembly factor 7)
- COA8 (cytochrome c oxidase assembly factor 8)
- COX10 (cytochrome c oxidase assembly factor heme A:farnesyltransferase COX10)
- COX14 (cytochrome c oxidase assembly factor COX14)
- COX20 (cytochrome c oxidase assembly factor COX20)
- COX6B1 (cytochrome c oxidase subunit 6B1)
- FASTKD2 (FASTK mitochondrial RNA regulator 2)
- LRPPRC (leucine rich pentatricopeptide repeat containing)
- MT-TN (mitochondrially encoded tRNA asparagine)
- MT-TS1 (mitochondrially encoded tRNA serine 1 (UCN))
- PET100 (PET100 cytochrome c oxidase chaperone)
- SAR1B (secretion associated Ras related GTPase 1B)
- SCO1 (synthesis of cytochrome C oxidase 1)
- TACO1 (translational activator of cytochrome c oxidase I)
